Maintenance of Synapse Structure (GO:0099558)
Homo sapiens, Enrichr library GO Biological Process 2026

Set type: genes annotated to a Gene Ontology biological process
Resource: http://www.geneontology.org/

Genes (14):
- APPL1 (adaptor protein, phosphotyrosine interacting with PH domain and leucine zipper 1)
- C1QL1 (complement C1q like 1)
- C1QL2 (complement C1q like 2)
- C1QL3 (complement C1q like 3)
- C1QL4 (complement C1q like 4)
- C1QTNF3 (C1q and TNF related 3)
- CBLN1 (cerebellin 1 precursor)
- CBLN2 (cerebellin 2 precursor)
- CBLN3 (cerebellin 3 precursor)
- CBLN4 (cerebellin 4 precursor)
- DCTN1 (dynactin subunit 1)
- ERC1 (ELKS/RAB6-interacting/CAST family member 1)
- ERC2 (ELKS/RAB6-interacting/CAST family member 2)
- SDF4 (stromal cell derived factor 4)
